Organism: Pseudomonas aeruginosa PAO1
Source: Gene Ontology annotations
Aspect: cellular component
Evidence codes: IBA biological aspect of ancestor

Genes annotated directly (3):
- clpP1: part of, IBA
- PA2189 (hypothetical protein): part of, IBA
- PA3326 (ATP-dependent Clp protease proteolytic subunit): part of, IBA

GO term: endopeptidase Clp complex
A protein complex comprised of members of the ClpX, ClpC, ClpD, ClpP or ClpR protein families. ClpPs are the proteolytic subunit of active complexes, and ClpA and ClpX form the regulatory subunits. Enzymatically active and inactive complexes can form.
Identifier: GO:0009368
Parent terms: is a catalytic complex
